Organism: Caenorhabditis elegans
Source: WormEnrichr library GO Biological Process GeneRIF
Set type: genes linked to the term through PubMed papers that mention both

Genes (9):
- tald-1 (Transaldolase)
- lite-1 (High-energy light unresponsive protein 1)
- sod-2 (Superoxide dismutase)
- gur-3 (Gustatory receptor family protein 3)
- hlh-30 (Helix-loop-helix protein 30)
- ttr-33 (Transthyretin-like protein 33)
- crt-1 (Calreticulin)
- glit-1 (Neuroligin-like protein glit-1)
- fmo-2 (Flavin-containing monooxygenase)

Set: hydrogen peroxide catabolic process (GO:0042744)
